# TAF3 (TATA-box binding protein associated factor 3) (part 3 of 3)

Organism: Homo sapiens
Source: TFLink, small- and large-scale evidence

Targets, continued:
RBM22, RBM23, RBM24, RBM25, RBM26, RBM27, RBM28, RBM3, RBM33, RBM34, RBM38, RBM39, RBM4, RBM41, RBM42, RBM43, RBM45, RBM48, RBM4B, RBM5, RBM6, RBM7, RBM8A, RBMS1, RBMX,
RBMX2, RBMXL1, RBP1, RBP7, RBPJ, RBPMS, RBPMS2, RBSN, RBX1, RC3H1, RC3H2, RCAN1, RCAN3, RCBTB1, RCC1, RCC2, RCCD1, RCE1, RCHY1, RCL1, RCN1, RCN2, RCOR1, RCOR2, RCOR3,
RDH10, RDH11, RDH13, RDH14, RDM1, RDX, RECQL, RECQL4, RECQL5, REEP3, REEP4, REEP5, REEP6, REL, RELA, RELB, RELCH, RELL1, RELL2, RELT, REPIN1, REPS1, RER1, RERE, RESF1,
REST, RET, RETREG1, RETREG2, RETSAT, REV1, REV3L, REX1BD, REXO1, REXO2, REXO4, REXO5, RFC1, RFC2, RFC3, RFC4, RFESD, RFK, RFLNA, RFNG, RFPL2, RFT1, RFTN1, RFWD3, RFX1,
RFX2, RFX3, RFX5, RFX7, RFXANK, RFXAP, RGCC, RGL1, RGL2, RGL3, RGMA, RGP1, RGS10, RGS12, RGS16, RGS17, RGS19, RGS2, RGS5, RGS9, RGS9BP, RHBDD2, RHBDD3, RHBDF1, RHBDF2,
RHBDL3, RHBG, RHCE, RHEBL1, RHNO1, RHOB, RHOBTB2, RHOBTB3, RHOC, RHOD, RHOF, RHOG, RHOT1, RHOT2, RHOU, RHOV, RHPN1, RHPN2, RIBC1, RIBC2, RIC1, RIC8A, RIC8B, RICTOR, RIDA,
RIF1, RIGI, RILPL1, RILPL2, RIMKLA, RIMOC1, RIMS2, RIMS3, RIN3, RING1, RINL, RINT1, RIOK1, RIOK2, RIOK3, RIOX1, RIOX2, RIPK1, RIPK2, RIPK4, RITA1, RLF, RLIG1, RLIM, RMC1,
RMDN1, RMI1, RMI2, RMND1, RMND5B, RNASE4, RNASEH1, RNASEH2A, RNASEH2B, RNASEK, RNASEK-C17orf49, RNASEL, RNASET2, RND1, RND2, RND3, RNF10, RNF103, RNF11, RNF111, RNF113A, RNF114, RNF115, RNF121, RNF122,
RNF123, RNF126, RNF13, RNF130, RNF138, RNF139, RNF141, RNF144A, RNF144B, RNF146, RNF149, RNF151, RNF152, RNF157, RNF166, RNF167, RNF168, RNF169, RNF170, RNF181, RNF182, RNF185, RNF187, RNF19A, RNF19B,
RNF2, RNF20, RNF207, RNF208, RNF212B, RNF213, RNF214, RNF215, RNF216, RNF217, RNF220, RNF223, RNF24, RNF25, RNF26, RNF31, RNF34, RNF38, RNF4, RNF40, RNF41, RNF43, RNF44, RNF6, RNF7,
RNF8, RNFT1, RNFT2, RNGTT, RNMT, RNPEP, RNPEPL1, RNPS1, RO60, ROBO3, ROCK1, ROGDI, ROM1, ROMO1, ROPN1L, ROR1, ROR2, RP2, RP9, RPA1, RPA2, RPAIN, RPAP1, RPAP2, RPAP3,
RPE, RPF1, RPF2, RPGR, RPGRIP1L, RPIA, RPL10, RPL10A, RPL11, RPL12, RPL13, RPL13A, RPL14, RPL15, RPL17, RPL17-C18orf32, RPL18, RPL18A, RPL19, RPL21, RPL22, RPL22L1, RPL23, RPL23A, RPL24,
RPL26, RPL26L1, RPL27, RPL27A, RPL28, RPL29, RPL3, RPL30, RPL31, RPL32, RPL34, RPL35, RPL35A, RPL36, RPL36A, RPL36A-HNRNPH2, RPL36AL, RPL37, RPL37A, RPL38, RPL39, RPL3L, RPL4, RPL41, RPL5,
RPL6, RPL7, RPL7A, RPL7L1, RPL8, RPL9, RPLP0, RPLP1, RPLP2, RPN1, RPN2, RPP14, RPP25, RPP25L, RPP30, RPP38, RPP40, RPRD1A, RPRD1B, RPRD2, RPS10, RPS10-NUDT3, RPS11, RPS12, RPS13,
RPS14, RPS15, RPS15A, RPS16, RPS17, RPS18, RPS19, RPS19BP1, RPS2, RPS20, RPS21, RPS23, RPS24, RPS25, RPS26, RPS27, RPS27A, RPS27L, RPS28, RPS29, RPS3, RPS3A, RPS4X, RPS5, RPS6,
RPS6KA1, RPS6KA2, RPS6KA4, RPS6KA5, RPS6KB1, RPS6KB2, RPS6KC1, RPS6KL1, RPS7, RPS8, RPSA, RPTOR, RPUSD1, RPUSD2, RPUSD3, RPUSD4, RRAGA, RRAGB, RRAGC, RRAGD, RRAS, RRAS2, RRBP1, RREB1, RRM1,
RRM2, RRM2B, RRN3, RRP1, RRP12, RRP15, RRP1B, RRP36, RRP7A, RRP8, RRP9, RRS1, RSAD1, RSAD2, RSBN1, RSBN1L, RSF1, RSL1D1, RSL24D1, RSPH1, RSPH14, RSPH3, RSPH4A, RSPRY1, RSRC1,
RSRC2, RSRP1, RSU1, RTBDN, RTCA, RTCB, RTEL1-TNFRSF6B, RTF2, RTKN, RTKN2, RTL10, RTL5, RTL6, RTL8A, RTL8C, RTN2, RTN3, RTN4IP1, RTN4RL1, RTN4RL2, RTRAF, RTTN, RUBCN, RUFY1, RUFY2,
RUMY1, RUMY4, RUNDC1, RUNX1, RUNX3, RUSC2, RUSF1, RUVBL1, RUVBL2, RWDD1, RWDD2A, RWDD2B, RWDD3, RWDD4, RXFP4, RXRA, RXRB, RXYLT1, RYBP, RYK, S100A1, S100A11, S100A13, S100A14, S100A16,
S100A2, S100A4, S100A6, S100PBP, S1PR2, SAAL1, SAC3D1, SACK1B, SACK1D, SACK1F, SACK1G, SAE1, SAFB, SAFB2, SAMD10, SAMD12, SAMD13, SAMD15, SAMD3, SAMD4A, SAMD4B, SAMD5, SAMD9, SAMHD1, SAMM50,
SAMTOR, SANBR, SAP130, SAP18, SAP30, SAP30BP, SAP30L, SAPCD2, SAR1A, SAR1B, SARAF, SARNP, SARS1, SARS2, SART1, SART3, SASS6, SAT1, SAT2, SATB2, SATL1, SAV1, SAXO1, SAXO2, SAXO5,
SAXO6, SAYSD1, SBDS, SBF1, SBF2, SBK1, SBK3, SBNO1, SBNO2, SCAF1, SCAF11, SCAF4, SCAF8, SCAI, SCAMP1, SCAMP2, SCAMP3, SCAMP4, SCAMP5, SCAP, SCAPER, SCARA3, SCARB2, SCD, SCD5,
SCFD1, SCFD2, SCGB2B2, SCLT1, SCLY, SCMH1, SCML1, SCML2, SCN5A, SCNM1, SCNN1A, SCO1, SCO2, SCP2, SCPEP1, SCRIB, SCRN2, SCRN3, SCRT1, SCUBE1, SCYL1, SCYL2, SCYL3, SDAD1, SDC1,
SDC3, SDC4, SDCCAG8, SDE2, SDF2, SDF2L1, SDF4, SDHA, SDHAF1, SDHAF2, SDHAF3, SDHAF4, SDHB, SDHC, SDHD, SDR39U1, SDR42E1, SDSL, SEC11A, SEC13, SEC14L1, SEC14L2, SEC14L4, SEC14L5, SEC16A,
SEC22A, SEC22B, SEC22C, SEC23B, SEC23IP, SEC24A, SEC24B, SEC24C, SEC24D, SEC31A, SEC61A1, SEC61A2, SEC61B, SEC61G, SEC62, SEC63, SECISBP2, SECISBP2L, SEH1L, SEL1L, SEL1L3, SELENOF, SELENOH, SELENOI, SELENOK,
SELENOM, SELENON, SELENOO, SELENOS, SELENOT, SELENOW, SEM1, SEMA3B, SEMA3D, SEMA3F, SEMA3G, SEMA4C, SEMA4F, SEMA6A, SEMA6C, SEMA7A, SENP1, SENP2, SENP3, SENP3-EIF4A1, SENP5, SENP6, SENP7, SEPHS1, SEPSECS,
SEPTIN1, SEPTIN10, SEPTIN11, SEPTIN2, SEPTIN7, SEPTIN9, SERAC1, SERBP1, SERF2, SERGEF, SERINC1, SERINC3, SERINC4, SERINC5, SERP1, SERPINB1, SERPINB5, SERPINB6, SERPINB8, SERPINB9, SERPINE1, SERPINE2, SERPINH1, SERPINI1, SERTAD1,
SERTAD2, SERTAD3, SESN1, SESN2, SESTD1, SET, SETD1A, SETD1B, SETD2, SETD3, SETD4, SETD5, SETD6, SETD9, SETDB1, SETDB2, SETMAR, SETX, SF1, SF3A1, SF3A2, SF3B1, SF3B2, SF3B3, SF3B4,
SF3B5, SF3B6, SFI1, SFN, SFPQ, SFR1, SFSWAP, SFT2D1, SFT2D2, SFT2D3, SFXN1, SFXN2, SFXN3, SFXN4, SFXN5, SGCB, SGCE, SGF29, SGK3, SGMS1, SGMS2, SGO1, SGO2, SGPL1, SGPP1,
SGSH, SGSM1, SGSM2, SGSM3, SGTA, SGTB, SH2B1, SH2B3, SH2D3A, SH2D3C, SH2D4A, SH2D4B, SH2D5, SH2D6, SH2D7, SH3BGR, SH3BGRL, SH3BGRL2, SH3BP2, SH3BP4, SH3BP5, SH3BP5L, SH3D19, SH3GL1, SH3GLB1,
SH3GLB2, SH3KBP1, SH3PXD2B, SH3RF1, SH3RF2, SH3TC2, SH3YL1, SHANK2, SHARPIN, SHB, SHC1, SHC3, SHC4, SHF, SHFL, SHISA4, SHISA8, SHKBP1, SHLD1, SHLD2, SHLD3, SHMT1, SHMT2, SHOC1, SHOC2,
SHOX2, SHPK, SHPRH, SHROOM1, SHROOM2, SIAH1, SIAH2, SIDT2, SIGIRR, SIGMAR1, SIK2, SIK3, SIKE1, SIL1, SIM2, SIN3A, SIN3B, SINHCAF, SIPA1, SIPA1L1, SIPA1L3, SIRAL1, SIRAL2, SIRT1, SIRT2,
SIRT3, SIRT4, SIRT5, SIRT6, SIRT7, SIVA1, SIX3, SIX4, SIX5, SKA2, SKA3, SKAP1, SKAP2, SKI, SKIC2, SKIC3, SKIC8, SKIDA1, SKIL, SKP1, SKP2, SLAIN2, SLBP, SLC10A3, SLC10A7,
SLC11A2, SLC12A2, SLC12A6, SLC12A8, SLC12A9, SLC15A1, SLC15A4, SLC16A1, SLC16A10, SLC16A13, SLC16A14, SLC16A3, SLC16A5, SLC16A6, SLC16A7, SLC17A5, SLC17A7, SLC17A9, SLC18B1, SLC19A1, SLC19A2, SLC1A1, SLC1A3, SLC1A5, SLC20A1,
SLC20A2, SLC22A15, SLC22A17, SLC22A23, SLC22A31, SLC22A4, SLC22A5, SLC23A2, SLC24A1, SLC25A1, SLC25A10, SLC25A11, SLC25A12, SLC25A13, SLC25A14, SLC25A15, SLC25A16, SLC25A17, SLC25A19, SLC25A21, SLC25A22, SLC25A23, SLC25A24, SLC25A25, SLC25A26,
SLC25A27, SLC25A28, SLC25A29, SLC25A3, SLC25A30, SLC25A32, SLC25A33, SLC25A35, SLC25A36, SLC25A37, SLC25A38, SLC25A39, SLC25A4, SLC25A40, SLC25A42, SLC25A43, SLC25A44, SLC25A45, SLC25A5, SLC25A51, SLC25A53, SLC25A6, SLC26A11, SLC26A2, SLC26A6,
SLC27A2, SLC27A4, SLC27A5, SLC29A1, SLC29A2, SLC29A3, SLC2A1, SLC2A11, SLC2A13, SLC2A4, SLC2A4RG, SLC2A6, SLC2A8, SLC2A9, SLC30A1, SLC30A3, SLC30A4, SLC30A5, SLC30A6, SLC30A7, SLC30A9, SLC31A1, SLC31A2, SLC33A1, SLC33A2,
SLC35A2, SLC35A4, SLC35A5, SLC35B3, SLC35B4, SLC35C1, SLC35D1, SLC35D2, SLC35D4, SLC35E1, SLC35E3, SLC35E4, SLC35F2, SLC35F3, SLC35F5, SLC35F6, SLC35G1, SLC35G2, SLC35G6, SLC35H1, SLC36A4, SLC37A2, SLC37A3, SLC38A10, SLC38A12,
SLC38A2, SLC38A6, SLC38A9, SLC39A1, SLC39A10, SLC39A11, SLC39A14, SLC39A3, SLC39A4, SLC39A6, SLC39A7, SLC39A9, SLC3A2, SLC41A1, SLC41A2, SLC41A3, SLC43A1, SLC43A2, SLC43A3, SLC44A1, SLC44A2, SLC44A3, SLC45A4, SLC46A1, SLC48A1,
SLC49A3, SLC49A4, SLC4A11, SLC4A1AP, SLC4A3, SLC4A7, SLC4A8, SLC50A1, SLC52A2, SLC5A3, SLC5A6, SLC60A2, SLC61A1, SLC66A1, SLC66A2, SLC66A3, SLC67A2, SLC68A1, SLC6A17, SLC6A20, SLC6A6, SLC6A8, SLC6A9, SLC71A1, SLC71A2,
SLC71A3P, SLC75A1, SLC7A1, SLC7A11, SLC7A5, SLC7A6, SLC7A6OS, SLC7A7, SLC7A8, SLC8B1, SLC9A1, SLC9A2, SLC9A5, SLC9A6, SLC9A7, SLC9A8, SLC9B1, SLC9B2, SLC9D1, SLCO4A1, SLF1, SLF2, SLFN5, SLIRP, SLIRP-OT1,
SLIT2, SLK, SLTM, SLU7, SLX4, SLX4IP, SLX9, SMAD1, SMAD2, SMAD3, SMAD4, SMAD5, SMAD6, SMAD7, SMAGP, SMAP1, SMARCA1, SMARCA2, SMARCA4, SMARCA5, SMARCAD1, SMARCAL1, SMARCC1, SMARCC2, SMARCD1,
SMARCD2, SMARCD3, SMARCE1, SMC1A, SMC1B, SMC2, SMC3, SMC4, SMC5, SMCHD1, SMCO4, SMCR8, SMG5, SMG6, SMG7, SMG8, SMG9, SMIM1, SMIM10L2A, SMIM10L2B, SMIM12, SMIM13, SMIM14, SMIM15, SMIM19,
SMIM26, SMIM29, SMIM30, SMIM7, SMIM8, SMKR1, SMNDC1, SMO, SMOX, SMPD1, SMPD2, SMPD4, SMPDL3B, SMS, SMTN, SMTNL2, SMU1, SMUG1, SMURF1, SMURF2, SMYD2, SMYD3, SMYD4, SMYD5, SNAI1,
SNAI2, SNAP23, SNAP29, SNAP47, SNAPC1, SNAPC2, SNAPC3, SNAPC4, SNAPC5, SNAPIN, SNCG, SND1, SNED1, SNF8, SNIP1, SNN, SNPH, SNRK, SNRNP200, SNRNP25, SNRNP27, SNRNP40, SNRNP48, SNRNP70, SNRPA,
SNRPA1, SNRPB, SNRPB2, SNRPC, SNRPD1, SNRPD2, SNRPD3, SNRPE, SNRPF, SNRPG, SNTB2, SNU13, SNW1, SNX1, SNX10, SNX11, SNX13, SNX14, SNX15, SNX16, SNX17, SNX18, SNX19, SNX2, SNX21,
SNX22, SNX24, SNX25, SNX27, SNX29, SNX3, SNX30, SNX33, SNX4, SNX5, SNX6, SNX7, SNX8, SOAT1, SOBP, SOCS1, SOCS3, SOCS4, SOCS5, SOCS6, SOCS7, SOD1, SOD2, SON, SORBS1,
SORBS3, SORD, SORL1, SORT1, SOS1, SOS2, SOWAHB, SOWAHC, SOWAHD, SOX12, SOX13, SOX18, SOX6, SOX7, SOX9, SP1, SP140L, SP2, SP3, SP4, SP5, SP6, SP7, SPA17, SPAAR,
SPACA5, SPACA6, SPACA9, SPAG4, SPAG5, SPAG7, SPAG9, SPAST, SPATA1, SPATA12, SPATA13, SPATA17, SPATA2, SPATA20, SPATA24, SPATA2L, SPATA33, SPATA4, SPATA6, SPATA6L, SPATA7, SPATS2, SPC24, SPC25, SPCS2,
SPCS3, SPDL1, SPDYC, SPECC1, SPECC1L, SPEF2, SPEN, SPESP1, SPG11, SPG21, SPG7, SPHK2, SPICE1, SPIDR, SPIN1, SPIN2B, SPIN3, SPIN4, SPINDOC, SPINT1, SPINT2, SPIRE1, SPIRE2, SPMAP2L, SPMIP4,
SPNS1, SPOCD1, SPOCK3, SPOPL, SPOUT1, SPPL2A, SPPL2B, SPPL3, SPR, SPRED1, SPRED2, SPRING, SPRTN, SPRY1, SPRY2, SPRY4, SPRYD3, SPRYD4, SPRYD7, SPSB1, SPSB2, SPSB3, SPTAN1, SPTB, SPTBN1,
SPTBN4, SPTLC1, SPTLC2, SPTSSA, SPTSSB, SPTY2D1, SQLE, SQSTM1, SRA1, SRC, SRCAP, SRD5A1, SRD5A3, SREBF1, SREBF2, SREK1, SREK1IP1, SRF, SRFBP1, SRGAP1, SRGAP2, SRGAP2B, SRGAP3, SRM, SRP14,
SRP19, SRP54, SRP68, SRP72, SRP9, SRPK1, SRPK2, SRPRA, SRPRB, SRPX, SRR, SRRD, SRRM1, SRRM2, SRRM3, SRRM5, SRRT, SRSF1, SRSF10, SRSF11, SRSF2, SRSF3, SRSF4, SRSF5, SRSF6,
SRSF7, SRSF8, SRSF9, SRXN1, SS18, SS18L1, SS18L2, SSB, SSBP1, SSBP2, SSBP4, SSH1, SSH2, SSH3, SSNA1, SSR2, SSR3, SSR4, SSRP1, SSTR5, SSU72, SSX2IP, ST13, ST20, ST3GAL1,
ST3GAL2, ST3GAL3, ST3GAL4, ST3GAL6, ST6GAL1, ST6GALNAC2, ST6GALNAC3, ST6GALNAC4, ST7, ST7L, ST8SIA6, STAG1, STAG2, STAG3, STAM, STAM2, STAMBP, STAP2, STARD10, STARD13, STARD3, STARD3NL, STARD4, STARD5, STARD6,
STARD7, STARD8, STARD9, STAT1, STAT2, STAT3, STAT5B, STAU1, STAU2, STBD1, STC2, STEAP1, STEAP2, STEAP3, STEEP1, STIL, STIM2, STIMATE, STIMATE-MUSTN1, STING1, STIP1, STK10, STK11, STK11IP, STK16,
STK17B, STK24, STK25, STK26, STK3, STK32C, STK33, STK35, STK36, STK38, STK39, STK4, STK40, STKLD1, STMN1, STMN3, STMP1, STN1, STOM, STOML1, STOML2, STON2, STOX1, STOX2, STPG2,
STPG4, STRADA, STRAP, STRBP, STRIP1, STRIP2, STRN, STRN3, STRN4, STT3B, STUB1, STX10, STX12, STX16, STX16-NPEPL1, STX17, STX18, STX1A, STX2, STX5, STX6, STX7, STX8, STXBP1, STXBP2,
STXBP3, STXBP4, STXBP5, STYK1, STYX, STYXL1, SUB1, SUCLA2, SUCLG2, SUCO, SUFU, SUGCT, SUGP1, SUGP2, SUGT1, SULT1A1, SULT6B1, SUMF1, SUMF2, SUMO1, SUMO2, SUN1, SUN2, SUOX, SUPT16H,
SUPT20H, SUPT3H, SUPT5H, SUPT6H, SUPT7L, SUPV3L1, SURF1, SURF2, SURF4, SURF6, SUSD1, SUSD3, SUV39H2, SVBP, SVIL, SVIP, SWAP70, SWI5, SWSAP1, SWT1, SYAP1, SYBU, SYCE2, SYCE3, SYCP2L,
SYDE1, SYDE2, SYF2, SYK, SYMPK, SYN2, SYNCRIP, SYNE2, SYNE4, SYNGR1, SYNGR2, SYNGR4, SYNJ1, SYNJ2, SYNJ2BP, SYNJ2BP-COX16, SYNM, SYNPO2, SYNRG, SYP, SYPL1, SYPL2, SYS1, SYS1-DBNDD2, SYT1,
SYT3, SYT7, SYTL1, SYTL2, SYTL4, SYVN1, SZRD1, SZT2, TAB1, TAB2, TAB3, TACC1, TACC3, TACO1, TADA1, TADA2B, TADA3, TAF1, TAF10, TAF11, TAF12, TAF13, TAF15, TAF1A, TAF1B,
TAF1C, TAF1D, TAF2, TAF3, TAF4, TAF4B, TAF5, TAF5L, TAF6, TAF6L, TAF7, TAF8, TAF9, TAF9B, TAFAZZIN, TAGLN2, TALDO1, TANC1, TANGO2, TANGO6, TANK, TAOK1, TAOK2, TAOK3, TARBP1,
TARBP2, TARDBP, TARS1, TARS2, TARS3, TAS1R1, TAS2R14, TASOR, TASOR2, TASP1, TATDN1, TATDN2, TATDN3, TAX1BP3, TBC1D1, TBC1D10A, TBC1D10B, TBC1D12, TBC1D13, TBC1D14, TBC1D15, TBC1D16, TBC1D17, TBC1D2, TBC1D20,
TBC1D22A, TBC1D22B, TBC1D23, TBC1D24, TBC1D2B, TBC1D30, TBC1D31, TBC1D32, TBC1D4, TBC1D7, TBC1D8, TBC1D8B, TBC1D9, TBC1D9B, TBCC, TBCCD1, TBCD, TBCE, TBCEL, TBK1, TBKBP1, TBL1X, TBL2, TBL3, TBP,
TBPL1, TBX18, TBX3, TBX6, TBXA2R, TBXAS1, TCAF1, TCAIM, TCEA1, TCEA2, TCEAL8, TCEAL9, TCEANC, TCEANC2, TCERG1, TCF12, TCF19, TCF20, TCF25, TCF3, TCF7L1, TCF7L2, TCHP, TCIRG1, TCN2,
TCOF1, TCP1, TCP11L1, TCTA, TCTN1, TCTN2, TCTN3, TDG, TDP1, TDP2, TDRD3, TDRKH, TEAD1, TEAD2, TEAD3, TEAD4, TEC, TECPR1, TECPR2, TECR, TEDC1, TEDC2, TEF, TEFM, TELO2,
TEN1, TENM3, TENT2, TENT4A, TENT4B, TENT5A, TENT5B, TENT5C, TEP1, TEPSIN, TERF1, TERF2, TERF2IP, TES, TESC, TESK1, TESK2, TESMIN, TET1, TET2, TET3, TEX10, TEX14, TEX2, TEX22,
TEX261, TEX30, TEX38, TEX9, TFAM, TFAP2A, TFAP2C, TFAP2E, TFAP4, TFB1M, TFB2M, TFCP2, TFCP2L1, TFDP1, TFDP2, TFE3, TFG, TFIP11, TFPI, TFPT, TFRC, TGDS, TGFA, TGFB1, TGFB3,
TGFBR1, TGFBR2, TGFBRAP1, TGIF2, TGIF2-RAB5IF, TGOLN2, TGS1, THADA, THAP1, THAP10, THAP11, THAP12, THAP2, THAP4, THAP5, THAP6, THAP7, THAP8, THAP9, THBS1, THBS3, THBS4, THEM4, THEM6, THEMIS2,
THG1L, THNSL1, THOC1, THOC2, THOC3, THOC5, THOC6, THOC7, THOP1, THRAP3, THRB, THSD4, THSD8, THTPA, THUMPD1, THUMPD2, THUMPD3, THYN1, TIA1, TIAL1, TIAM1, TICAM1, TICAM2, TICRR, TIFA,
TIGAR, TIGD1, TIGD2, TIGD3, TIGD4, TIGD5, TIGD6, TIGD7, TIMCC, TIMELESS, TIMM10, TIMM10B, TIMM13, TIMM17A, TIMM17B, TIMM21, TIMM22, TIMM23, TIMM23B, TIMM29, TIMM44, TIMM50, TIMM8B, TIMM9, TIMMDC1,
TIMP1, TIMP2, TINAGL1, TINCR, TINF2, TIPARP, TIPE1, TIPIN, TIPRL, TIRAP, TJAP1, TJP1, TJP2, TJP3, TK1, TK2, TKFC, TKT, TLCD1, TLCD3A, TLCD3B, TLCD4, TLCD4-RWDD3, TLCD5, TLE1,
TLE2, TLE3, TLE5, TLK1, TLK2, TLL1, TLL2, TLN1, TLN2, TLNRD1, TLR1, TLR5, TLR6, TLX3, TM2D1, TM2D2, TM2D3, TM4SF19, TM7SF2, TM7SF3, TM9SF1, TM9SF3, TM9SF4, TMA16, TMA7,
TMBIM1, TMBIM4, TMBIM6, TMC5, TMC6, TMC7, TMC8, TMCC1, TMCC2, TMCC3, TMCO1, TMCO4, TMCO6, TMED1, TMED10, TMED2, TMED3, TMED4, TMED5, TMED7, TMED8, TMED9, TMEM101, TMEM102, TMEM105,
TMEM106A, TMEM106B, TMEM106C, TMEM107, TMEM109, TMEM11, TMEM115, TMEM116, TMEM117, TMEM120A, TMEM120B, TMEM125, TMEM126A, TMEM126B, TMEM127, TMEM128, TMEM129, TMEM131, TMEM131L, TMEM132A, TMEM132B, TMEM134, TMEM135, TMEM138, TMEM141,
TMEM143, TMEM147, TMEM14A, TMEM14B, TMEM14C, TMEM150A, TMEM151A, TMEM158, TMEM160, TMEM161A, TMEM161B, TMEM164, TMEM165, TMEM167A, TMEM168, TMEM169, TMEM170A, TMEM170B, TMEM171, TMEM175, TMEM177, TMEM179B, TMEM18, TMEM181, TMEM182,
TMEM183A, TMEM184B, TMEM184C, TMEM185A, TMEM185B, TMEM186, TMEM187, TMEM198, TMEM200A, TMEM200B, TMEM201, TMEM203, TMEM205, TMEM208, TMEM214, TMEM216, TMEM217, TMEM218, TMEM221, TMEM222, TMEM223, TMEM229B, TMEM230, TMEM231, TMEM232,
TMEM234, TMEM237, TMEM238, TMEM242, TMEM243, TMEM245, TMEM248, TMEM25, TMEM250, TMEM253, TMEM254, TMEM256, TMEM256-PLSCR3, TMEM258, TMEM259, TMEM260, TMEM263, TMEM267, TMEM268, TMEM272, TMEM33, TMEM35B, TMEM38A, TMEM38B, TMEM39A,
TMEM41A, TMEM41B, TMEM42, TMEM43, TMEM44, TMEM45A, TMEM50A, TMEM50B, TMEM52, TMEM53, TMEM54, TMEM59, TMEM59L, TMEM60, TMEM61, TMEM62, TMEM63A, TMEM63B, TMEM64, TMEM65, TMEM67, TMEM68, TMEM69, TMEM70, TMEM74B,
TMEM79, TMEM80, TMEM86A, TMEM87A, TMEM87B, TMEM8B, TMEM9, TMEM91, TMEM94, TMEM97, TMEM98, TMEM9B, TMF1, TMIE, TMOD2, TMOD3, TMPO, TMPPE, TMSB10, TMSB15A, TMSB15B, TMSB4X, TMT1B, TMTC2, TMTC3,
TMTC4, TMUB1, TMUB2, TMX1, TMX2, TMX3, TMX4, TNFAIP1, TNFAIP2, TNFAIP3, TNFAIP8, TNFRSF10A, TNFRSF10B, TNFRSF10D, TNFRSF11A, TNFRSF12A, TNFRSF18, TNFRSF19, TNFRSF1A, TNFRSF21, TNFRSF6B, TNFSF12, TNFSF9, TNIK, TNIP1,
TNIP2, TNK2, TNKS, TNKS2, TNNC1, TNNC2, TNNI3, TNNI3K, TNPO1, TNPO2, TNPO3, TNRC18, TNRC6B, TNRC6C, TNS1, TNS2, TNS3, TNS4, TOB1, TOB2, TOE1, TOGARAM1, TOLLIP, TOM1L2, TOMM20,
TOMM20L, TOMM22, TOMM34, TOMM40, TOMM40L, TOMM5, TOMM6, TOMM7, TOMM70, TONSL, TOP1, TOP1MT, TOP2A, TOP2B, TOP3A, TOP3B, TOP6BL, TOPBP1, TOPORS, TOR1A, TOR1AIP1, TOR1AIP2, TOR1B, TOR2A, TOR4A,
TOX, TOX4, TP53, TP53BP1, TP53BP2, TP53I11, TP53I13, TP53INP1, TP53RK, TP53TG5, TP73, TPBG, TPCN1, TPCN2, TPD52, TPD52L1, TPD52L2, TPGS1, TPGS2, TPI1, TPK1, TPM1, TPM2, TPM4, TPMT,
TPP1, TPP2, TPPP, TPR, TPRA1, TPRG1L, TPRKB, TPRN, TPST1, TPT1, TPX2, TRA2A, TRA2B, TRABD, TRABD2A, TRADD, TRAF1, TRAF2, TRAF3, TRAF3IP2, TRAF4, TRAF6, TRAF7, TRAFD1, TRAIP,
TRAK1, TRAK2, TRAM1, TRAM2, TRAP1, TRAPPC1, TRAPPC10, TRAPPC11, TRAPPC12, TRAPPC13, TRAPPC14, TRAPPC2, TRAPPC2B, TRAPPC2L, TRAPPC3, TRAPPC4, TRAPPC5, TRAPPC6A, TRAPPC6B, TRAPPC8, TRAPPC9, TRDMT1, TRERF1, TREX1, TREX2,
TRIAP1, TRIB1, TRIB2, TRIB3, TRIM11, TRIM13, TRIM14, TRIM15, TRIM16, TRIM21, TRIM24, TRIM25, TRIM26, TRIM28, TRIM3, TRIM32, TRIM33, TRIM35, TRIM37, TRIM38, TRIM4, TRIM41, TRIM44, TRIM46, TRIM47,
TRIM52, TRIM56, TRIM59, TRIM6, TRIM6-TRIM34, TRIM62, TRIM65, TRIM66, TRIM68, TRIM69, TRIM7, TRIM72, TRIM8, TRIM9, TRIO, TRIP10, TRIP12, TRIP13, TRIP4, TRIP6, TRIR, TRIT1, TRMO, TRMT1, TRMT10A,
TRMT10B, TRMT10C, TRMT11, TRMT112, TRMT13, TRMT1L, TRMT2A, TRMT44, TRMT5, TRMT6, TRMT61A, TRMT61B, TRMU, TRNAU1AP, TRNP1, TRNT1, TROAP, TRPC1, TRPC3, TRPC4AP, TRPM2, TRPM4, TRPM7, TRPT1, TRPV6,
TRUB1, TRUB2, TSACC, TSC1, TSC2, TSC22D1, TSC22D2, TSC22D4, TSEN15, TSEN2, TSEN34, TSEN54, TSFM, TSG101, TSGA10, TSHZ1, TSLIG1, TSLIG2, TSLIG3A, TSLIG3B, TSLIG3C, TSN, TSNARE1, TSNAX, TSNAX-DISC1,
TSNAXIP1, TSPAN10, TSPAN13, TSPAN14, TSPAN15, TSPAN16, TSPAN17, TSPAN19, TSPAN33, TSPAN4, TSPAN5, TSPAN6, TSPAN9, TSPO, TSPYL1, TSPYL2, TSPYL4, TSR1, TSR2, TSR3, TSSC4, TSSK6, TST, TSTD1, TSTD2,
TSTD3P, TTBK1, TTBK2, TTC1, TTC12, TTC13, TTC14, TTC16, TTC17, TTC19, TTC21A, TTC21B, TTC23, TTC23L, TTC27, TTC3, TTC31, TTC32, TTC33, TTC38, TTC39B, TTC4, TTC5, TTC6, TTC7A,
TTC8, TTC9, TTC9B, TTC9C, TTF1, TTF2, TTI1, TTI2, TTL, TTLL1, TTLL11, TTLL12, TTLL13, TTLL4, TTLL7, TTPA, TTPAL, TTYH2, TUBA1A, TUBA1B, TUBA1C, TUBA4A, TUBA4B, TUBB, TUBB2A,
TUBB3, TUBB4A, TUBB4B, TUBB6, TUBD1, TUBE1, TUBG1, TUBG2, TUBGCP2, TUBGCP3, TUBGCP4, TUBGCP5, TUBGCP6, TUFM, TUFT1, TULP2, TULP3, TULP4, TUSC2, TUT1, TUT4, TUT7, TVP23B, TVP23C, TWF1,
TWF2, TWNK, TWSG1, TXLNA, TXLNG, TXN, TXN2, TXNDC11, TXNDC12, TXNDC15, TXNDC16, TXNDC17, TXNDC5, TXNDC9, TXNL1, TXNL4A, TXNL4B, TXNRD1, TXNRD2, TXNRD3, TYK2, TYMP, TYMS, TYSND1, TYW1,
TYW1B, TYW2, TYW3, TYW5, TZMP1, U2AF1L4, U2AF2, UACA, UAP1, UAP1L1, UBA1, UBA2, UBA3, UBA5, UBA52, UBA6, UBAC1, UBAC2, UBALD1, UBALD2, UBAP1, UBAP2, UBAP2L, UBASH3B, UBB,
UBC, UBE2A, UBE2B, UBE2C, UBE2D1, UBE2D2, UBE2D3, UBE2D4, UBE2E1, UBE2E2, UBE2E3, UBE2F, UBE2F-SCLY, UBE2G1, UBE2G2, UBE2H, UBE2I, UBE2J1, UBE2J2, UBE2K, UBE2L5, UBE2L6, UBE2M, UBE2N, UBE2O,
UBE2Q1, UBE2Q2, UBE2R2, UBE2S, UBE2T, UBE2V1, UBE2V2, UBE2W, UBE2Z, UBE3A, UBE3B, UBE3C, UBE3D, UBE4A, UBE4B, UBFD1, UBIAD1, UBL3, UBL4A, UBL5, UBL7, UBLCP1, UBN1, UBN2, UBOX5,
UBP1, UBQLN1, UBQLN2, UBQLN4, UBR1, UBR2, UBR3, UBR4, UBR5, UBTD1, UBTD2, UBTF, UBXN1, UBXN2A, UBXN2B, UBXN4, UBXN7, UBXN8, UCHL3, UCHL5, UCK1, UCK2, UCKL1, UCP2, UEVLD,
UFD1, UFL1, UFM1, UFSP1, UFSP2, UGCG, UGDH, UGGT1, UGGT2, UGP2, UGT8, UHMK1, UHRF1, UHRF2, UIMC1, ULBP1, ULBP2, ULBP3, ULK1, ULK2, ULK3, ULK4, UMAD1, UMPS, UNC119,
UNC119B, UNC13A, UNC13B, UNC13D, UNC45A, UNC50, UNC5A, UNC5B, UNC79, UNC93B1, UNG, UNK, UNKL, UPF1, UPF2, UPF3A, UPF3B, UPK2, UPK3A, UPK3BL1, UPP1, UPP2, UPRT, UQCC1, UQCC2,
UQCC4, UQCC5, UQCC6, UQCR10, UQCR11, UQCRB, UQCRC1, UQCRFS1, UQCRH, UQCRQ, URB1, URB2, URGCP, URGCP-MRPS24, URM1, UROD, UROS, USB1, USE1, USF1, USF2, USF3, USH1C, USH1G, USO1,
USP1, USP10, USP11, USP12, USP13, USP14, USP15, USP16, USP18, USP19, USP20, USP21, USP22, USP24, USP25, USP27X, USP28, USP3, USP30, USP31, USP32, USP33, USP34, USP35, USP36,
USP37, USP38, USP39, USP4, USP40, USP42, USP43, USP45, USP46, USP47, USP48, USP49, USP5, USP53, USP54, USP6NL, USP7, USP8, USP9X, USPL1, UST, UTP11, UTP14A, UTP15, UTP18,
UTP20, UTP23, UTP25, UTP3, UTP6, UTRN, UVRAG, UVSSA, UXS1, UXT, VAC14, VAMP1, VAMP2, VAMP3, VAMP4, VAMP7, VAMP8, VANGL1, VAPA, VAPB, VARS1, VARS2, VASH1, VASH2, VASN,
VASP, VAV2, VAX2, VCAN, VCF1, VCF2, VCL, VCP, VCPIP1, VCPKMT, VDAC1, VDAC2, VDAC3, VEGFA, VEGFB, VEZF1, VEZT, VGF, VGLL4, VHL, VIPAS39, VIRMA, VKORC1, VKORC1L1, VMA12,
VMA21, VMA22, VMAC, VMP1, VPS11, VPS13A, VPS13B, VPS13C, VPS13D, VPS16, VPS18, VPS25, VPS26A, VPS26B, VPS26C, VPS28, VPS29, VPS33A, VPS33B, VPS35, VPS35L, VPS36, VPS37A, VPS37C, VPS37D,
VPS39, VPS41, VPS45, VPS4A, VPS4B, VPS50, VPS51, VPS52, VPS53, VPS54, VPS72, VPS8, VPS9D1, VRK1, VRK3, VRTN, VSIG10, VSIG10L, VSIG8, VSIR, VSNL1, VTA1, VTI1A, VTI1B, VWA1,
VWA5A, VWA5B2, VWA8, VWDE, WAC, WAPL, WARS1, WARS2, WAS, WASF1, WASF2, WASF3, WASHC2A, WASHC2C, WASHC3, WASHC4, WASHC5, WASL, WBP1, WBP11, WBP1L, WBP4, WDCP, WDFY1, WDFY2,
WDFY3, WDHD1, WDPCP, WDR1, WDR11, WDR12, WDR13, WDR18, WDR19, WDR20, WDR24, WDR25, WDR26, WDR27, WDR3, WDR31, WDR33, WDR35, WDR37, WDR4, WDR41, WDR43, WDR44, WDR45, WDR45B,
WDR46, WDR47, WDR48, WDR5, WDR53, WDR54, WDR55, WDR59, WDR5B, WDR6, WDR62, WDR7, WDR70, WDR73, WDR74, WDR75, WDR76, WDR77, WDR81, WDR82, WDR83, WDR87, WDR89, WDR90, WDR91,
WDR93, WDSUB1, WDTC1, WEE1, WFDC3, WFS1, WHAMM, WHRN, WIPF2, WIPF3, WIPI1, WIPI2, WIZ, WLS, WNK1, WNK2, WNT10B, WNT11, WNT7B, WNT9A, WRAP53, WRAP73, WRN, WRNIP1, WSB1,
WSB2, WTIP, WWC1, WWC2, WWC3, WWOX, WWP1, WWP2, XAB2, XBP1, XIAP, XK, XKR9, XPA, XPC, XPNPEP1, XPNPEP3, XPO1, XPO4, XPO5, XPO6, XPO7, XPOT, XPR1, XRCC1,
XRCC2, XRCC3, XRCC4, XRCC5, XRCC6, XRN1, XRN2, XRRA1, XTBD1, XXYLT1, XYLT1, XYLT2, YAE1, YAF2, YAP1, YARS1, YARS2, YBEY, YBX1, YBX2, YBX3, YDJC, YEATS2, YEATS4, YES1,
YIF1A, YIPF2, YIPF3, YIPF4, YIPF5, YIPF6, YIPF7, YJU2, YJU2B, YKT6, YLPM1, YME1L1, YOD1, YPEL1, YPEL5, YRDC, YTHDC1, YTHDC2, YTHDF1, YTHDF2, YTHDF3, YWHAB, YWHAE, YWHAG, YWHAH,
YWHAQ, YWHAZ, YY1, YY1AP1, ZACN, ZAR1L, ZBED1, ZBED11, ZBED3, ZBED4, ZBED5, ZBED6, ZBED8, ZBED8L, ZBTB1, ZBTB10, ZBTB17, ZBTB18, ZBTB2, ZBTB20, ZBTB21, ZBTB22, ZBTB24, ZBTB25, ZBTB26,
ZBTB3, ZBTB32, ZBTB33, ZBTB34, ZBTB35, ZBTB37, ZBTB38, ZBTB39, ZBTB4, ZBTB40, ZBTB41, ZBTB43, ZBTB44, ZBTB46, ZBTB47, ZBTB48, ZBTB49, ZBTB5, ZBTB6, ZBTB7A, ZBTB7B, ZBTB7C, ZBTB8A, ZBTB9, ZC2HC1A,
ZC2HC1C, ZC3H10, ZC3H11A, ZC3H11D, ZC3H12A, ZC3H12C, ZC3H13, ZC3H14, ZC3H15, ZC3H18, ZC3H4, ZC3H6, ZC3H7A, ZC3H7B, ZC3H8, ZC3HAV1, ZC3HAV1L, ZC3HC1, ZC4H2, ZCCHC10, ZCCHC14, ZCCHC17, ZCCHC2, ZCCHC24, ZCCHC4,
ZCCHC7, ZCCHC8, ZCCHC9, ZCRB1, ZCWPW1, ZCWPW2, ZDBF2, ZDHHC12, ZDHHC13, ZDHHC14, ZDHHC16, ZDHHC17, ZDHHC18, ZDHHC2, ZDHHC20, ZDHHC21, ZDHHC23, ZDHHC24, ZDHHC3, ZDHHC4, ZDHHC5, ZDHHC6, ZDHHC7, ZDHHC9, ZEB1,
ZER1, ZFAND1, ZFAND2A, ZFAND3, ZFAND4, ZFAND5, ZFAND6, ZFAT, ZFC3H1, ZFHX2, ZFHX4, ZFP1, ZFP14, ZFP2, ZFP30, ZFP36, ZFP36L1, ZFP36L2, ZFP37, ZFP62, ZFP90, ZFP91, ZFP91-CNTF, ZFPL1, ZFPM1,
ZFPM2, ZFR, ZFTA, ZFTRAF1, ZFX, ZFYVE1, ZFYVE16, ZFYVE19, ZFYVE21, ZFYVE26, ZFYVE27, ZFYVE28, ZFYVE9, ZGPAT, ZGRF1, ZHX1, ZHX1-C8orf76, ZHX2, ZHX3, ZIC2, ZKSCAN1, ZKSCAN2, ZKSCAN3, ZKSCAN4, ZKSCAN5,
ZKSCAN8, ZMAT1, ZMAT2, ZMAT3, ZMAT5, ZMIZ1, ZMIZ2, ZMPSTE24, ZMYM1, ZMYM2, ZMYM3, ZMYM4, ZMYM5, ZMYM6, ZMYND11, ZMYND12, ZMYND15, ZMYND19, ZMYND8, ZNF101, ZNF106, ZNF107, ZNF112, ZNF114, ZNF117,
ZNF12, ZNF121, ZNF133, ZNF136, ZNF138, ZNF14, ZNF142, ZNF143, ZNF146, ZNF148, ZNF16, ZNF160, ZNF165, ZNF169, ZNF17, ZNF174, ZNF175, ZNF177, ZNF18, ZNF180, ZNF181, ZNF182, ZNF184, ZNF189, ZNF19,
ZNF195, ZNF2, ZNF202, ZNF205, ZNF207, ZNF212, ZNF213, ZNF215, ZNF217, ZNF219, ZNF221, ZNF224, ZNF225, ZNF226, ZNF227, ZNF23, ZNF230, ZNF235, ZNF236, ZNF239, ZNF24, ZNF248, ZNF25, ZNF250, ZNF254,
ZNF26, ZNF263, ZNF264, ZNF267, ZNF268, ZNF274, ZNF275, ZNF276, ZNF277, ZNF28, ZNF280B, ZNF280C, ZNF280D, ZNF281, ZNF282, ZNF283, ZNF286A, ZNF296, ZNF3, ZNF30, ZNF302, ZNF304, ZNF316, ZNF317, ZNF318,
ZNF319, ZNF32, ZNF320, ZNF321P, ZNF322, ZNF324, ZNF324B, ZNF326, ZNF329, ZNF335, ZNF337, ZNF33A, ZNF33B, ZNF34, ZNF343, ZNF346, ZNF35, ZNF354A, ZNF354B, ZNF358, ZNF362, ZNF365, ZNF367, ZNF37A, ZNF383,
ZNF384, ZNF385B, ZNF391, ZNF394, ZNF395, ZNF396, ZNF397, ZNF398, ZNF407, ZNF408, ZNF41, ZNF410, ZNF414, ZNF416, ZNF417, ZNF425, ZNF428, ZNF436, ZNF438, ZNF44, ZNF440, ZNF441, ZNF443, ZNF444, ZNF445,
ZNF446, ZNF449, ZNF45, ZNF451, ZNF460, ZNF462, ZNF467, ZNF468, ZNF473, ZNF48, ZNF480, ZNF483, ZNF484, ZNF485, ZNF487, ZNF488, ZNF493, ZNF496, ZNF497, ZNF500, ZNF503, ZNF507, ZNF511, ZNF511-PRAP1, ZNF512,
ZNF513, ZNF514, ZNF516, ZNF517, ZNF518A, ZNF518B, ZNF519, ZNF524, ZNF526, ZNF527, ZNF530, ZNF543, ZNF544, ZNF546, ZNF547, ZNF548, ZNF551, ZNF552, ZNF554, ZNF555, ZNF557, ZNF558, ZNF559, ZNF561, ZNF562,
ZNF564, ZNF566, ZNF567, ZNF57, ZNF572, ZNF573, ZNF576, ZNF579, ZNF580, ZNF581, ZNF584, ZNF585B, ZNF587B, ZNF589, ZNF592, ZNF593, ZNF594, ZNF597, ZNF598, ZNF599, ZNF607, ZNF608, ZNF609, ZNF611, ZNF614,
ZNF616, ZNF618, ZNF619, ZNF620, ZNF621, ZNF622, ZNF624, ZNF627, ZNF628, ZNF629, ZNF638, ZNF639, ZNF641, ZNF644, ZNF646, ZNF649, ZNF652, ZNF653, ZNF654, ZNF655, ZNF664, ZNF668, ZNF669, ZNF670, ZNF670-ZNF695,
ZNF672, ZNF674, ZNF675, ZNF678, ZNF680, ZNF684, ZNF687, ZNF688, ZNF689, ZNF691, ZNF692, ZNF695, ZNF696, ZNF697, ZNF699, ZNF7, ZNF70, ZNF700, ZNF703, ZNF706, ZNF707, ZNF708, ZNF709, ZNF710, ZNF713,
ZNF714, ZNF721, ZNF724, ZNF738, ZNF74, ZNF740, ZNF746, ZNF747, ZNF749, ZNF75D, ZNF76, ZNF761, ZNF764, ZNF765, ZNF766, ZNF768, ZNF77, ZNF770, ZNF771, ZNF774, ZNF775, ZNF776, ZNF777, ZNF778, ZNF780A,
ZNF780B, ZNF782, ZNF783, ZNF784, ZNF786, ZNF787, ZNF789, ZNF79, ZNF791, ZNF792, ZNF799, ZNF8, ZNF800, ZNF805, ZNF81, ZNF816, ZNF821, ZNF823, ZNF827, ZNF83, ZNF830, ZNF837, ZNF839, ZNF84, ZNF843,
ZNF852, ZNF860, ZNF862, ZNF865, ZNF888, ZNF92, ZNFX1, ZNG1C, ZNG1E, ZNHIT1, ZNHIT2, ZNHIT3, ZNHIT6, ZNRD2, ZNRF1, ZNRF2, ZNRF3, ZP3, ZPR1, ZRANB2, ZRANB3, ZRSR2, ZSCAN16, ZSCAN2, ZSCAN20,
ZSCAN21, ZSCAN22, ZSCAN25, ZSCAN26, ZSCAN29, ZSCAN30, ZSCAN31, ZSCAN32, ZSCAN5A, ZSWIM1, ZSWIM3, ZSWIM4, ZSWIM6, ZSWIM7, ZSWIM8, ZSWIM9, ZUP1, ZW10, ZWILCH, ZWINT, ZXDC, ZYG11B, ZYX, ZZEF1, ZZZ3
